Organism: Homo sapiens
Source: Harmonizome dataset DGIdb Drug Targets 2026
Set type: drug
Association: protein-drug associations by data aggregation and curation
Measurement: association by data aggregation

Genes (12):
DEPTOR, MAPKAP1, RICTOR, AKT1S1, MLST8, RPTOR, FKBP1A, MTOR, HRAS, FGFR1, PTEN, PIK3CA

Gene set: AZD8055
Link: https://dgidb.org/results?searchType=drug&searchTerms=AZD8055
